Set: Neutrophil:Lung
Species: Homo sapiens
Database: Enrichr library CellMarker Augmented 2021
Set type: marker genes of a cell type
Resource: http://biocc.hrbmu.edu.cn/CellMarker/

Genes (101):
LAIR1, PTAFR, CEACAM4, VNN2, P2RY13, DPEP2, LILRB2, NCF1, TAGAP, ITGAX, APOBEC3A, ARHGAP30, LILRA2, CLEC12A, SIGLEC5, CSF3R, NCF1B, CD300LB, SNX20, SIGLEC7, CD244, CEACAM8, TLR8, TRAF3IP3, C5AR1,
DOK2, ADGRE3, PLEK, APOBR, LAT2, CXCR2, NCKAP1L, PADI4, PSTPIP1, CYTH4, S100A12, CD84, FCGR3B, AOAH, ITGAL, LILRB1, C16orf54, SIRPB1, SIGLEC14, NCF1C, CD300A, MEFV, ARL11, MCEMP1, PTPRC,
HCK, FCN1, NLRP12, GMFG, NCF4, GPR65, LILRA6, BIN2, GPR141, MYO1F, IL12RB1, CEACAM3, ITGB2, SIGLEC9, IGSF6, FCER1G, LILRA1, FGR, ARHGAP9, C11orf21, FPR2, CD53, CLEC7A, PRAM1, SLC11A1,
LST1, TYROBP, TIPE2, MNDA, NFAM1, SASH3, LILRA5, HK3, FPR1, FCAR, ADGRE2, CR1, PARVG, GAPT, CFP, CD300LF, JAML, RASGRP4, C1orf162, FGD2, LRRC25, SIGLEC10, RGS18, CTSS, ITGAM,
LCP2
